Organism: Saccharomyces cerevisiae S288C
Source: Saccharomyces Genome Database phenotype annotations

Genes whose perturbation gives this phenotype (10):
- CHK1 (serine/threonine protein kinase CHK1): null, classical genetics PMID:23645753
- MEC3 (Mec3p): null, classical genetics PMID:23645753
- MGS1 (ssDNA-dependent ATPase MGS1): null, classical genetics PMID:23645753
- NBP2 (adaptor protein NBP2): null, heterozygous diploid, growth in liquid medium PMID:23531409
- RAD9 (chromatin-binding protein RAD9): null, classical genetics PMID:23645753
- REV1 (deoxycytidyl transferase): null, classical genetics PMID:23645753
- REV3 (DNA-directed DNA polymerase): null, classical genetics PMID:23645753
- TEL1 (DNA-binding protein kinase TEL1): null, classical genetics PMID:23645753
- TOP1 (DNA topoisomerase 1): null, heterozygous diploid, growth in liquid medium PMID:23531409
- UBP8 (ubiquitin-specific protease UBP8): null, classical genetics PMID:23645753

Phenotype: resistance to chemicals: increased (4-aminofolic acid)
Parent terms: is a resistance to chemicals: increased
